Organism: Homo sapiens
Source: TransmiR v3, ChIP-seq

Level 1: binding at a predicted promoter (74):
- hsa-mir-10398
- hsa-mir-10a
- hsa-mir-12136
- hsa-mir-1233-2
- hsa-mir-1302-10
- hsa-mir-1302-3
- hsa-mir-1303
- hsa-mir-130b
- hsa-mir-144
- hsa-mir-153-1
- hsa-mir-186
- hsa-mir-2467
- hsa-mir-26a-1
- hsa-mir-301b
- hsa-mir-3124
- hsa-mir-3605
- hsa-mir-3650
- hsa-mir-3675
- hsa-mir-3678
- hsa-mir-3679
- hsa-mir-3692
- hsa-mir-3921
- hsa-mir-3978
- hsa-mir-422a
- hsa-mir-4304
- hsa-mir-4435-1
- hsa-mir-4440
- hsa-mir-4441
- hsa-mir-4508
- hsa-mir-451a
- hsa-mir-4522
- hsa-mir-4732
- hsa-mir-4738
- hsa-mir-4746
- hsa-mir-4750
- hsa-mir-4761
- hsa-mir-4773-2
- hsa-mir-4793
- hsa-mir-486-1
- hsa-mir-5089
- hsa-mir-548al
- hsa-mir-548o
- hsa-mir-548s
- hsa-mir-554
- hsa-mir-5571
- hsa-mir-564
- hsa-mir-5692c-2
- hsa-mir-5696
- hsa-mir-570
- hsa-mir-5704
- hsa-mir-607
- hsa-mir-6073
- hsa-mir-6131
- hsa-mir-6132
- hsa-mir-620
- hsa-mir-624
- hsa-mir-626
- hsa-mir-649
- hsa-mir-6504
- hsa-mir-6515
- hsa-mir-652
- hsa-mir-6728
- hsa-mir-6741
- hsa-mir-6752
- hsa-mir-6762
- hsa-mir-6810
- hsa-mir-6815
- hsa-mir-6835
- hsa-mir-6859-1
- hsa-mir-6859-2
- hsa-mir-7-3
- hsa-mir-7161
- hsa-mir-7705
- hsa-mir-7854

Level 2: binding at a promoter supported by high-throughput data (76):
hsa-mir-3176 hsa-mir-1914 hsa-mir-1292 hsa-mir-943 hsa-mir-5187 hsa-mir-6834 hsa-mir-1236 hsa-mir-6789 hsa-mir-593 hsa-mir-3654 hsa-mir-3680-1 hsa-mir-647 hsa-mir-586 hsa-mir-6816 hsa-mir-3607 hsa-mir-4467 hsa-mir-340 hsa-mir-2909 hsa-mir-6831 hsa-mir-5697 hsa-mir-4774 hsa-mir-151a hsa-mir-591 hsa-mir-6889 hsa-mir-601
hsa-mir-590 hsa-mir-5090 hsa-mir-320b-2 hsa-mir-6758 hsa-mir-5000 hsa-mir-7150 hsa-mir-4646 hsa-mir-32 hsa-mir-619 hsa-mir-3138 hsa-mir-762 hsa-mir-1306 hsa-mir-6859-3 hsa-mir-1254-1 hsa-mir-30d hsa-mir-4753 hsa-mir-937 hsa-mir-4263 hsa-mir-4721 hsa-mir-5001 hsa-mir-6884 hsa-mir-634 hsa-mir-3115 hsa-mir-4503 hsa-mir-4745
hsa-mir-6070 hsa-mir-6846 hsa-mir-7108 hsa-mir-4714 hsa-mir-7111 hsa-mir-6806 hsa-mir-3618 hsa-mir-30b hsa-mir-6804 hsa-mir-6512 hsa-mir-1227 hsa-mir-6769a hsa-mir-6848 hsa-mir-636 hsa-mir-4515 hsa-mir-4485 hsa-mir-877 hsa-mir-548ar hsa-mir-6803 hsa-mir-6873 hsa-mir-6802 hsa-mir-5587 hsa-mir-6800 hsa-mir-6779 hsa-mir-1253
hsa-mir-4781

Transcription factor: ZNF766 (zinc finger protein 766)
